Organism: Danio rerio
Source: Alliance of Genome Resources disease annotations
Evidence codes: IEA electronic annotation

Associated genes (20):
- ccl35.2 (chemokine (C-C motif) ligand 35, duplicate 2): marker via orthology, IEA based on Ccl2 (Rno)
- gabra1 (gamma-aminobutyric acid type A receptor subunit alpha1): marker via orthology, IEA based on Gabra1 (Rno)
- insra (insulin receptor a): marker via orthology, IEA based on Insr (Rno)
- glud1a (glutamate dehydrogenase 1a): marker via orthology, IEA based on Glud1 (Rno)
- nos2b (nitric oxide synthase 2b, inducible): marker via orthology, IEA based on Nos2 (Rno)
- hif1aa (hypoxia inducible factor 1 subunit alpha a): marker via orthology, IEA based on Hif1a (Rno)
- gria1a (glutamate ionotropic receptor AMPA type subunit 1a): marker via orthology, IEA based on Gria1 (Rno)
- gria1b (glutamate ionotropic receptor AMPA type subunit 1b): marker via orthology, IEA based on Gria1 (Rno)
- hmox1a (heme oxygenase 1a): marker via orthology, IEA based on Hmox1 (Rno)
- ccl38.6 (chemokine (C-C motif) ligand 38, duplicate 6): marker via orthology, IEA based on Ccl2 (Rno)
- gc (GC vitamin D binding protein): marker via orthology, IEA based on GC (Hsa)
- ptgs1 (prostaglandin-endoperoxide synthase 1): implicated via orthology, IEA based on Ptgs1 (Rno)
- nos2a (nitric oxide synthase 2a, inducible): marker via orthology, IEA based on Nos2 (Rno)
- g6pd (glucose-6-phosphate dehydrogenase): marker via orthology, IEA based on G6pd (Rno)
- epor (erythropoietin receptor): marker via orthology, IEA based on Epor (Rno)
- nos1 (nitric oxide synthase 1 (neuronal)): marker via orthology, IEA based on Nos1 (Rno)
- insrb (insulin receptor b): marker via orthology, IEA based on Insr (Rno)
- ccl38.1 (chemokine (C-C motif) ligand 38, duplicate 1): marker via orthology, IEA based on Ccl2 (Rno)
- glud1b (glutamate dehydrogenase 1b): marker via orthology, IEA based on Glud1 (Rno)
- hif1ab (hypoxia inducible factor 1 subunit alpha b): marker via orthology, IEA based on Hif1a (Rno)

Further genes annotated to more specific terms (6):
- dguok (deoxyguanosine kinase)
- gfm1 (G elongation factor, mitochondrial 1)
- mpv17 (mitochondrial inner membrane protein MPV17)
- mpv17l2 (MPV17 mitochondrial inner membrane protein like 2)
- si:ch211-120k19.1 (si:ch211-120k19.1)
- tfam (transcription factor A, mitochondrial)

Disease: hepatic encephalopathy
A brain disease that is characterized by loss of brain function, the occurrence of confusion, altered level of consciousness, and coma that results when the liver is unable to remove toxins from the blood.
Identifier: DOID:13413
Synonyms: Fulminant Hepatic Failure with Cerebral Edema; Hepatic Stupor; Hepatocerebral Encephalopathy; Portal Systemic Encephalopathy; portosystemic encephalopathy
Parent terms: is a syndrome; is a Metabolic Brain Diseases; is a Liver Failure; is a brain disease
Child terms with annotated genes: mitochondrial DNA depletion syndrome 3 (4); mitochondrial DNA depletion syndrome 15 (1); combined oxidative phosphorylation deficiency 1 (1)
